# heart process (GO:0003015)

Organism: Mus musculus
Source: miEAA, GO Annotations indirect mature

microRNAs (14):
- mmu-miR-129-5p
- mmu-miR-149-5p
- mmu-miR-23b-3p
- mmu-miR-26a-5p
- mmu-miR-297a-5p
- mmu-miR-301b-3p
- mmu-miR-3093-5p
- mmu-miR-324-3p
- mmu-miR-344d-3p
- mmu-miR-344e-3p
- mmu-miR-375-3p
- mmu-miR-410-3p
- mmu-miR-669c-5p
- mmu-miR-669n
